Dihydropteridine reductase deficiency
Homo sapiens, Harmonizome dataset ClinVar Gene-Phenotype Associations

Dihydropteridine reductase (DHPR) deficiency is a severe form of hyperphenylalaninemia (HPA) due to impaired regeneration of tetrahydrobiopterin (BH4) (see this term), leading to decreased levels of neurotransmitters (dopamine, serotonin) and folate in cerebrospinal fluid, and causing neurological symptoms such as psychomotor delay, hypotonia, seizures, abnormal movements, hypersalivation, and swallowing difficulties. (Orphanet Rare Disease Ontology, Orphanet_226)

Link: http://www.omim.org/entry/261630
Set type: phenotype
Association: gene-phenotype associations by crowd-sourced curation
Measurement: genetic association by literature curation

Genes (1):
- QDPR (quinoid dihydropteridine reductase)
